# Rahman syndrome

Organism: Homo sapiens
Source: GenCC gene-disease validity submissions

Genes (1):
- H1-4 (H1.4 linker histone, cluster member): strong (autosomal dominant, Ambry Genetics); definitive (autosomal dominant, Illumina) PMID:28475857 PMID:29672823; strong (autosomal dominant, Labcorp Genetics (formerly Invitae)) PMID:25081361 PMID:28475857; strong (autosomal dominant, G2P) PMID:28475857 PMID:29383847; 2 more

Identifier: MONDO:0044323
